Organism: Saccharomyces cerevisiae S288C
Source: Gene Ontology annotations
Aspect: molecular function
Evidence codes: EXP inferred from experiment; IBA biological aspect of ancestor; IDA direct assay; IEA electronic annotation; IMP mutant phenotype; ISS sequence or structural similarity; NAS non-traceable author statement; TAS traceable author statement

Genes annotated directly (52):
- PEX12: enables, IDA PMID:19687296; IDA PMID:22471590
- APC2 (anaphase promoting complex subunit 2): contributes to, IMP PMID:16481473
- BRE1: enables, IDA PMID:19531475; IMP PMID:19531475; IEA; IBA
- ULS1 (translocase ULS1): enables, IEA; ISS
- SAN1: enables, IDA (part of protein ubiquitination) PMID:15078868; IBA
- RAD18: enables, IMP (has input POL30) PMID:12226657; IEA
- MAG2: enables, IDA (has input RPS3; part of protein monoubiquitination; part of nonfunctional rRNA decay) PMID:30893611; IEA; IBA
- NSE1 (Smc5-Smc6 complex subunit NSE1): enables, IEA; ISS
- CDC4: contributes to, IMP (has input ASH1) PMID:21098119; IDA PMID:9346238
- PRP19: enables, EXP PMID:12627222; IEA; ISS
- RSP5: enables, IDA (has input RPO21) PMID:19920177; IDA (has input RPS3; part of protein K63-linked ubiquitination; part of nonfunctional rRNA decay) PMID:30893611; IMP PMID:7708685; IDA PMID:9462742; 2 more
- RAD5 (DNA helicase RAD5): enables, IDA PMID:25690888; IEA
- UFD4: enables, IDA PMID:10089879; IEA; IBA
- UBR1: enables, EXP PMID:10581257; IDA (part of ubiquitin-dependent protein catabolic process via the N-end rule pathway) PMID:18566452; IDA (part of ubiquitin-dependent protein catabolic process via the N-end rule pathway) PMID:34789879; IEA; 1 more
- UFD2: enables, EXP PMID:10089879; IEA
- CDC27 (anaphase promoting complex subunit CDC27): contributes to, IMP PMID:16481473
- CDC16 (anaphase promoting complex subunit CDC16): contributes to, IMP PMID:16481473
- APC1 (anaphase promoting complex subunit 1): contributes to, IMP PMID:16481473
- SSM4: enables, TAS PMID:16373356; IDA PMID:25918226; EXP PMID:31445887; IEA; 1 more
- RKR1: enables, EXP PMID:17283062; IDA PMID:27385828; IEA; IBA
- CDC23 (anaphase promoting complex subunit CDC23): contributes to, IMP PMID:16481473
- IRC20: enables, EXP PMID:24155900; IEA
- HRD1: enables, IDA (part of ERAD pathway) PMID:14593114; IEA; IBA
- MPE1 (cleavage polyadenylation factor subunit MPE1): enables, IMP (has input YSH1) PMID:32009536; IEA; IBA
- HEL2: enables, IDA (has input HHF1; has input HHF2) PMID:22570702; IDA (has input RPS20; part of ribosome-associated ubiquitin-dependent protein catabolic process) PMID:28757607; IMP (has input RPS3; part of ribosome-associated ubiquitin-dependent protein catabolic process) PMID:28757607; IMP (has input RPS20; part of ribosome-associated ubiquitin-dependent protein catabolic process) PMID:28757607; 8 more
- CDC26 (anaphase promoting complex subunit CDC26): contributes to, IMP PMID:8895471
- SLX5: enables, EXP PMID:18032921; IEA
- DOC1 (anaphase promoting complex subunit DOC1): contributes to, IDA PMID:12402045; IBA
- FYV10 (glucose-induced degradation complex subunit FYV10): contributes to, IMP PMID:22044534 | enables, IEA
- PIB1: enables, IEA
- APC4 (anaphase promoting complex subunit 4): contributes to, IDA PMID:16481473
- APC9 (anaphase promoting complex subunit 9): contributes to, IDA PMID:12574115
- HEL1: enables, IDA (has input HHF1; has input HHF2) PMID:22570702; IEA; ISS; IBA
- SLX8: enables, EXP PMID:18032921; IEA
- SSL1 (TFIIH/NER complex subunit SSL1): enables, IDA PMID:15837426
- HUL5: enables, EXP PMID:17190603; IDA PMID:21983566; IEA; IBA
- DMA1 (ubiquitin-conjugating protein DMA1): enables, EXP PMID:23264631; IEA; IBA
- ITT1: enables, IEA; ISS; IBA
- CDC34: contributes to, IDA PMID:9346238
- CDC53 (cullin CDC53): contributes to, IDA PMID:9346238
- MOT2: enables, IDA (has input SGD:S000218180) PMID:16926149; IDA (has input JHD2) PMID:19346402; IDA (has input RPS7A; has input RPS7B; part of protein monoubiquitination) PMID:30609991; IEA
- PEP5 (tethering complex subunit PEP5): enables, IDA (has input HHF1; has input HHF2) PMID:22570702; IEA
- APC5 (anaphase promoting complex subunit 5): contributes to, IDA PMID:16481473
- RMD5: enables, IDA PMID:18508925; IMP PMID:18508925; IEA
- SKP1: contributes to, IDA PMID:9346238
- FAP1 (Fap1p): enables, IDA (part of protein ubiquitination; occurs in cytosolic ribosome) PMID:41387539
- PEX2: enables, IDA PMID:19687296; IDA PMID:22471590; IDA (has input PEX5; part of protein import into peroxisome matrix, receptor recycling; part of protein monoubiquitination) PMID:35768507; IEA
- ASR1: enables, IDA (part of protein ubiquitination; occurs in chromosome, telomeric region) PMID:40513950; IBA
- APC11 (anaphase promoting complex subunit 11): enables, IDA PMID:10888670; IEA; IBA
- SWM1 (Swm1p): contributes to, IMP PMID:15060174
- PEX10: enables, IDA PMID:18644345; IDA PMID:19687296; IDA PMID:22471590; IDA (has input PEX5; part of protein import into peroxisome matrix, receptor recycling; part of protein polyubiquitination) PMID:35768507; 1 more
- SNT2: enables, IDA (has input HHF1; has input HHF2) PMID:22570702; IEA

Genes annotated directly: enables, IBA (6):
ATS1, IPA1, PSH1, HRT1, YBR062C, ETP1

Genes annotated directly: enables, IEA; IBA (8):
- ASI1
- ASI3
- DMA2 (ubiquitin-conjugating protein DMA2)
- HUL4
- LEE1 (Lee1p)
- TOM1
- TUL1
- UBR2

Shown not to apply (1):
- PEX12 : enables, IDA PMID:35768507

Complexes and other annotated entities (21):
- SCF-Dia2 ubiquitin ligase complex: enables, IDA PMID:14747994
- Anaphase-Promoting Complex, CDC20 variant: enables, NAS PMID:16481473
- SCF-Grr1 ubiquitin ligase complex: enables, IDA PMID:14747994
- Anaphase-Promoting complex AMA1 variant: enables, NAS PMID:11114178
- SCF-Ylr352w ubiquitin ligase complex: enables, IDA PMID:14747994
- SCF-Ydr131c ubiquitin ligase complex: enables, IDA PMID:14747994
- Anaphase-Promoting core complex: enables, IDA PMID:16481473
- CUL8-MMS1-MMS22-CTF4 E3 ubiquitin ligase complex: enables, NAS PMID:20139071
- GID E3 ubiquitin ligase complex, GID4 variant: enables, EXP PMID:33905682
- CUL8-MMS1-ORC5 E3 ubiquitin ligase complex: enables, NAS PMID:20139071
- SCF-Cdc4 ubiquitin ligase complex: enables, IDA PMID:14747994
- CUL8-MMS1-ESC2 E3 ubiquitin ligase complex: enables, NAS PMID:20139071
- Ribosome quality control complex: enables, NAS PMID:23178123
- SCF-Das1 ubiquitin ligase complex: enables, IDA PMID:14747994
- CUL8-MMS1-MMS22-ESC4 E3 ubiquitin ligase complex: enables, NAS PMID:20139071
- SCF-Ufo1 ubiquitin ligase complex: enables, IDA PMID:14747994
- SCF-Hrt3 ubiquitin ligase complex: enables, IDA PMID:14747994
- SCF-MET30 E3 ubiquitin ligase complex: enables, NAS PMID:9499404
- SCF-Mdm30 ubiquitin ligase complex: enables, IDA PMID:14747994
- TUL1 E3 ubiquitin ligase complex: enables, IDA PMID:25078903
- SCF-Saf1 ubiquitin ligase complex: enables, IDA PMID:14747994

Further genes annotated to more specific terms (3):
BSC5, BUL1, BUL2

GO term: ubiquitin protein ligase activity
Catalysis of the transfer of ubiquitin to a substrate protein via the reaction X-ubiquitin + S = X + S-ubiquitin, where X is either an E2 or E3 enzyme, the X-ubiquitin linkage is a thioester bond, and the S-ubiquitin linkage is an amide bond: an isopeptide bond between the C-terminal glycine of ubiquitin and the epsilon-amino group of lysine residues in the substrate or, in the linear extension of ubiquitin chains, a peptide bond the between the C-terminal glycine and N-terminal methionine of ubiquitin residues.
Identifier: GO:0061630
Synonyms: protein ubiquitination activity; ubiquitin ligase activity
Parent terms: is a ubiquitin-protein transferase activity; is a ubiquitin-like protein ligase activity
Child terms with annotated genes: ubiquitin-ubiquitin ligase activity (6)
